Organism: Homo sapiens
Source: miEAA, GO Annotations indirect mature

microRNAs (92):
- hsa-miR-4701-5p
- hsa-miR-92b-3p
- hsa-miR-660-3p
- hsa-miR-552-5p
- hsa-miR-4745-5p
- hsa-miR-6789-3p
- hsa-miR-30e-5p
- hsa-miR-4650-3p
- hsa-miR-589-3p
- hsa-miR-378a-3p
- hsa-miR-149-5p
- hsa-miR-181a-5p
- hsa-miR-3685
- hsa-miR-6829-3p
- hsa-miR-193b-3p
- hsa-miR-4297
- hsa-miR-30a-5p
- hsa-miR-30c-5p
- hsa-miR-4690-5p
- hsa-miR-6832-5p
- hsa-miR-222-3p
- hsa-miR-375-3p
- hsa-miR-31-5p
- hsa-miR-4262
- hsa-miR-3145-3p
- hsa-miR-181c-5p
- hsa-let-7b-5p
- hsa-miR-200c-3p
- hsa-miR-23b-3p
- hsa-miR-520a-3p
- hsa-miR-30d-5p
- hsa-miR-5581-5p
- hsa-miR-331-3p
- hsa-miR-3667-3p
- hsa-miR-29b-3p
- hsa-miR-544b
- hsa-miR-6165
- hsa-miR-3529-5p
- hsa-miR-129-5p
- hsa-miR-6727-3p
- hsa-miR-6747-3p
- hsa-miR-155-3p
- hsa-miR-5586-5p
- hsa-miR-124-3p
- hsa-miR-4680-5p
- hsa-miR-4534
- hsa-miR-218-5p
- hsa-miR-374b-3p
- hsa-miR-335-5p
- hsa-miR-23a-3p
- hsa-miR-29c-3p
- hsa-miR-4758-5p
- hsa-miR-455-3p
- hsa-miR-615-3p
- hsa-miR-606
- hsa-miR-892c-5p
- hsa-miR-20a-5p
- hsa-miR-4481
- hsa-miR-4451
- hsa-miR-1200
- hsa-miR-543
- hsa-miR-1-3p
- hsa-miR-6510-5p
- hsa-miR-92a-3p
- hsa-miR-1976
- hsa-miR-181d-5p
- hsa-miR-196a-5p
- hsa-miR-221-3p
- hsa-miR-484
- hsa-miR-6791-3p
- hsa-miR-29a-3p
- hsa-miR-4722-3p
- hsa-miR-4524b-5p
- hsa-miR-26b-5p
- hsa-miR-4324
- hsa-miR-16-5p
- hsa-miR-192-5p
- hsa-miR-181b-5p
- hsa-miR-423-3p
- hsa-miR-155-5p
- hsa-miR-4279
- hsa-miR-197-3p
- hsa-miR-8082
- hsa-miR-4524a-5p
- hsa-miR-379-5p
- hsa-miR-30b-5p
- hsa-miR-215-5p
- hsa-miR-324-5p
- hsa-miR-3663-3p
- hsa-miR-7-5p
- hsa-miR-1238-5p
- hsa-miR-4738-5p

microRNA set: actin crosslink formation (GO:0051764)
